Organism: Bos taurus
Source: Gene Ontology annotations
Aspect: biological process
Evidence codes: IBA biological aspect of ancestor; IEA electronic annotation

Genes annotated directly (4):
- MSRB3 (methionine sulfoxide reductase B3): involved in, IEA
- MSRB1 (methionine sulfoxide reductase B1): involved in, IBA
- MSRB2 (methionine sulfoxide reductase B2): involved in, IEA
- PARK7 (Parkinsonism associated deglycase): involved in, IEA

GO term: protein repair
The process of restoring a protein to its original state after damage by such things as oxidation or spontaneous decomposition of residues.
Identifier: GO:0030091
Parent terms: is a protein metabolic process
